Organism: Rattus norvegicus
Source: miEAA, miRTarBase mature

microRNAs (2):
- rno-miR-151-5p
- rno-miR-672-5p

microRNA set: Fndc1
